Gene set: pkp1
Species: Homo sapiens
Database: Harmonizome dataset GeneRIF Biological Term Annotations
Description: plakophilin 1. This gene encodes a member of the arm-repeat (armadillo) and plakophilin gene families. Plakophilin proteins contain numerous armadillo repeats, localize to cell desmosomes and nuclei, and participate in linking cadherins to intermediate filaments in the cytoskeleton. This protein may be involved in molecular recruitment and stabilization during desmosome formation. Mutations in this gene have been associated with the ectodermal dysplasia/skin fragility syndrome. Two transcript variants encoding different isoforms have been found for this gene. [provided by RefSeq, Jul 2010] (NCBI Entrez Gene Database, 5317)
Set type: biological term
Association: gene-biological term associations from literature-supported statements describing functions of genes
Measurement: association by literature curation

Genes (5):
- EIF4A1 (eukaryotic translation initiation factor 4A1)
- PKP3 (plakophilin 3)
- DSP (desmoplakin)
- PKP2 (plakophilin 2)
- PKP1 (plakophilin 1)
